# quinone binding

Organism: Gallus gallus
Source: Gene Ontology annotations
Aspect: molecular function
Evidence codes: IBA biological aspect of ancestor; IEA electronic annotation

Binding to a quinone, any member of a class of diketones derivable from aromatic compounds by conversion of two CH groups into CO groups with any necessary rearrangement of double bonds.

Genes annotated directly (2):
- LOC121106957 (estradiol 17-beta-dehydrogenase 8-like): enables, IBA
- LOC121106941 (estradiol 17-beta-dehydrogenase 8-like): enables, IBA

Genes annotated directly: enables, IEA (4):
AOC1, AOC3, NDUFS2, NDUFS7

Further genes annotated to more specific terms (5):
MT-ND4, SDHB, SDHD, COQ10B, COQ10A

Identifier: GO:0048038
Parent terms: is a small molecule binding
Child terms with annotated genes: ubiquinone binding (5)
